# long-chain fatty acid transmembrane transporter activity

Organism: Rattus norvegicus
Source: Gene Ontology annotations
Aspect: molecular function
Evidence codes: IBA biological aspect of ancestor; IDA direct assay; IEA electronic annotation; IMP mutant phenotype; IPI physical interaction; ISO sequence orthology; ISS sequence or structural similarity

Enables the transfer of a long-chain fatty acid from one side of a membrane to the other. A long-chain fatty acid has an aliphatic tail containing 13 to 22 carbons.

Genes annotated directly (12):
- Abcc1 (ATP binding cassette subfamily C member 1): enables, IDA PMID:12867490
- Abcd1 (ATP binding cassette subfamily D member 1): enables, IEA; ISS; IBA; ISO
- Abcd3 (ATP binding cassette subfamily D member 3): enables, IEA; ISS; IBA; ISO
- Fabp1 (fatty acid binding protein 1): enables, IMP PMID:15035630
- Fabp2 (fatty acid binding protein 2): enables, IDA PMID:16551626
- Fabp3 (fatty acid binding protein 3): enables, IPI with CHEBI:29889 PMID:8573586
- Fabp4 (fatty acid binding protein 4): enables, ISS; ISO
- Mfsd2a (MFSD2 lysolipid transporter A, lysophospholipid): enables, IEA; ISO
- Slc27a5 (solute carrier family 27 member 5): enables, ISS; IBA; IEA; ISO
- Slc27a6 (solute carrier family 27 member 6): enables, IBA
- Slc2a1 (solute carrier family 2 member 1): enables, IEA; ISO
- Ucp2 (uncoupling protein 2): enables, ISS; ISO

Genes annotated directly: enables, IBA; IEA; ISO (4):
- Abcd2 (ATP binding cassette subfamily D member 2)
- Slc27a1 (solute carrier family 27 member 1)
- Slc27a2 (solute carrier family 27 member 2)
- Slc27a4 (solute carrier family 27 member 4)

Genes annotated directly: enables, ISO (4):
- LOC134486712 (platelet glycoprotein 4-like)
- Cd36l1 (CD36 molecule like 1)
- Cd36 (CD36 molecule)
- Fabp5 (fatty acid binding protein 5)

Identifier: GO:0005324
Parent terms: is a fatty acid transmembrane transporter activity
Child terms with annotated genes: oleate transmembrane transporter activity (4)
